Gene set: negative regulation of programmed cell death (GO:0043069)
Species: Caenorhabditis elegans
Database: WormEnrichr library Coexpression Predicted GO Biological Process 2018
Set type: genes predicted for the term from their co-expression with genes already linked to it

Genes (189):
che-3, pde-1, abts-3, daf-5, syg-1, exc-5, spc-1, egl-30, jnk-1, pry-1, zfh-2, cst-2, unc-2, nca-2, ptp-3, tpa-1, pdfr-1, gar-3, stn-1, myrf-2, unc-70, unc-16, cpna-5, ten-1, frm-1,
rbf-1, unc-31, ptl-1, lin-2, trk-1, zoo-1, camt-1, apa-2, uig-1, feh-1, dep-1, dma-1, C24A8.6, sad-1, unc-41, dlk-1, unc-77, egl-44, nhr-3, daf-3, plc-1, ldb-1, frm-3, cbp-1, hda-4,
syd-2, M03C11.1, nsy-1, fmi-1, mrp-1, let-526, unc-10, zag-1, dyf-6, sup-37, tbc-16, jph-1, ist-1, aat-3, lrk-1, lin-59, gap-2, egl-10, gar-2, unc-44, gid-2, dpy-23, unc-68, dyc-1, cls-3,
unc-43, cca-1, hlh-30, pac-1, dys-1, lin-17, lgc-39, ttx-1, mgl-3, gpa-7, hlb-1, rbc-1, cfi-1, cmk-1, tub-2, sulp-8, mgl-2, kin-29, mapk-15, F10E7.9, unc-3, vab-3, unc-36, unc-115, egl-2,
clip-1, cdh-3, unc-7, vab-10, B0198.3, dsh-1, jac-1, unc-51, atg-2, zfp-1, cka-2, lrch-1, gpcp-1, slo-1, gap-1, C56G2.4, ccb-1, snx-27, unc-83, osm-12, rpm-1, tom-1, unc-53, tol-1, osm-1,
acy-1, unc-80, sol-1, unc-86, egl-8, jmjd-3.1, ckr-2, rrc-1, ric-19, marc-5, daf-4, ikb-1, ceh-6, syd-1, unc-13, egl-19, mks-3, unc-79, bug-1, unc-33, aex-3, ddr-1, unc-73, exc-7, plx-2,
lrp-2, qui-1, olrn-1, slt-1, ceh-31, tax-6, unc-104, shn-1, atgp-1, dyf-1, unc-103, acy-3, madd-2, unc-9, ebax-1, sma-9, vhp-1, dgk-1, gbb-1, magi-1, dop-5, ast-1, daf-19, lad-2, unc-14,
che-12, Y67D8C.9, lin-14, mig-10, klc-2, gcy-22, che-2, rgs-1, ckk-1, unc-18, nlg-1, sem-4, bbs-8, syg-2
